# thiosulfate-cyanide sulfurtransferase activity

Organism: Canis lupus familiaris
Source: Gene Ontology annotations
Aspect: molecular function
Evidence codes: IBA biological aspect of ancestor; IEA electronic annotation

Catalysis of the reaction: thiosulfate + hydrogen cyanide = thiocyanate + sulfite + 2 H+.

Genes annotated directly (4):
- MOCS3 (molybdenum cofactor synthesis 3): enables, IBA; IEA
- MPST (mercaptopyruvate sulfurtransferase): enables, IEA
- TST (thiosulfate sulfurtransferase): enables, IEA
- TSTD3 (thiosulfate sulfurtransferase like domain containing 3): enables, IEA

Identifier: GO:0004792
Parent terms: is a sulfurtransferase activity
